Organism: Rattus norvegicus
Source: Gene Ontology annotations
Aspect: biological process
Evidence codes: IEA electronic annotation; ISO sequence orthology

Genes annotated directly (4):
- Klk5 (kallikrein related-peptidase 5): involved in, IEA; ISO
- Klk7 (kallikrein-related peptidase 7): involved in, IEA; ISO
- Lgals4 (galectin 4): acts upstream of or within, ISO | involved in, IEA
- Mmp7 (matrix metallopeptidase 7): acts upstream of or within, ISO

Further genes annotated to more specific terms (1):
- Elane (elastase, neutrophil expressed)

GO term: antibacterial peptide biosynthetic process
The chemical reactions and pathways resulting in the formation of an antibacterial peptide.
Identifier: GO:0002780
Parent terms: is a antimicrobial peptide biosynthetic process; part of antibacterial peptide production
Child terms with annotated genes: biosynthetic process of antibacterial peptides active against Gram-negative bacteria (1)
